# alpha-Linolenic Acid

Organism: Homo sapiens
Source: Enrichr library PhenGenI Association 2021
Set type: genes mapped to variants associated with a trait
Resource: https://www.ncbi.nlm.nih.gov/gap/phegeni

Genes (58):
BMERB1, CEP120, COL13A1, CSMD1, DAGLA, ENSAP2, FADS1, FADS2, FADS3, FEN1, FRMD4A, GOLGA7B-DT, JRKL-AS1, KIAA0825, LCT, LINC00301, LINC00615, LINC00676, LINC01310, LINC01933, LINGO2, LOC100507600, MAP1LC3BP1, MCM6, MCPH1,
MCTP2, MIR3917, MIR6746, MIR8081, MS4A13, MYH9, MYO16-AS1, MYRF, MYRF-AS1, NLRP5, NTAN1, PAFAH2, PAQR7, PDXDC1, RAB3IL1, RNA5SP198, RNA5SP347, RNU7-51P, RPAP1, RPL23AP54, RPL35P8, RPLP0P2, SELENON, SEPHS1P2, SFRP5,
SLC24A2, SLC25A6P5, SLC6A9, STMN1, TMEM258, TXN, UBXN4, ZNF664-FAM101A
